Organism: Mus musculus
Source: miEAA, miRWalk GO mature

microRNAs (3):
- mmu-miR-324-3p
- mmu-miR-9-5p
- mmu-miR-541-5p

microRNA set: GO0042482 positive regulation of odontogenesis
